MFAP3 (Homo sapiens): relations recorded in curated interaction databases

MFAP3 interacts with BTNL8 (IntAct/BioGRID) [PMID 26186194, 28514442, 33961781]; C19orf18 (BioGRID) [PMID 33961781]; CD1A (BioGRID) [PMID 33961781]; CD79B (IntAct/BioGRID) [PMID 28514442, 33961781]; CDC42 (BioGRID) [PMID 31871319]; CFTR (IntAct) [PMID 36012204]; CHRNA3 (IntAct/BioGRID) [PMID 28514442, 33961781]; CHRNB1 (BioGRID) [PMID 33961781]; CHRNB2 (BioGRID) [PMID 33961781]; CHRNB4 (BioGRID) [PMID 33961781]; CHRND (IntAct/BioGRID) [PMID 28514442, 33961781]; COMMD6 (IntAct/BioGRID) [PMID 28514442, 33961781]; CRLF2 (BioGRID) [PMID 33961781]; CTLA4 (BioGRID) [PMID 33961781]; CTXN1 (BioGRID) [PMID 33961781]; DTWD2 (IntAct/BioGRID) [PMID 26186194, 28514442, 33961781]; DUOXA2 (BioGRID) [PMID 33961781]; EDAR (BioGRID) [PMID 33961781]; ERGIC3 (IntAct/BioGRID) [PMID 26186194, 28514442, 33961781]; FADS3 (IntAct/BioGRID) [PMID 28514442, 33961781]; FAM171B (IntAct/BioGRID) [PMID 28514442, 33961781]; FCER1A (BioGRID) [PMID 33961781]; GRIP1 (IntAct/BioGRID) [PMID 32296183]; HEPACAM2 (IntAct/BioGRID) [PMID 26186194, 28514442, 33961781]; IFNAR1 (BioGRID) [PMID 33961781].
MFAP3 interacts with IL17RB (IntAct/BioGRID) [PMID 28514442, 33961781]; IL1R1 (IntAct/BioGRID) [PMID 28514442, 33961781]; KCNE3 (BioGRID) [PMID 33961781]; KCNK18 (BioGRID) [PMID 33961781]; LGALS3 (IntAct/BioGRID) [PMID 26186194, 28514442, 33961781]; LGALS8 (IntAct/BioGRID) [PMID 26186194, 28514442, 33961781]; LGALS9 (IntAct/BioGRID) [PMID 26186194, 28514442, 33961781]; LGALS9B (BioGRID) [PMID 33961781]; LMAN2L (IntAct/BioGRID) [PMID 28514442, 33961781]; LRRC8B (BioGRID) [PMID 33961781]; MARCHF1 (BioGRID) [PMID 33961781]; MCOLN3 (IntAct/BioGRID) [PMID 26186194, 28514442, 33961781]; MRAP2 (IntAct/BioGRID) [PMID 28514442, 33961781]; PRKAB1 (BioGRID) [PMID 31900314]; PTGER3 (IntAct/BioGRID) [PMID 26186194, 28514442, 33961781]; PTGIR (IntAct/BioGRID) [PMID 28514442, 33961781]; RAC1 (BioGRID) [PMID 31871319]; RAC3 (BioGRID) [PMID 31871319]; RAET1E (IntAct/BioGRID) [PMID 28514442, 33961781]; RHOA (BioGRID) [PMID 31871319]; RHOB (BioGRID) [PMID 31871319]; RHOC (BioGRID) [PMID 31871319]; RHOJ (BioGRID) [PMID 31871319]; RHOU (BioGRID) [PMID 31871319]; RNF133 (BioGRID) [PMID 33961781].
MFAP3 interacts with RNF149 (BioGRID) [PMID 33961781]; RYK (BioGRID) [PMID 33961781]; SCN4A (BioGRID) [PMID 33961781]; SFTPC (IntAct/BioGRID) [PMID 28514442, 33961781]; SLC20A1 (IntAct/BioGRID) [PMID 28514442, 33961781]; SYT12 (IntAct/BioGRID) [PMID 28514442, 33961781]; TGFBR2 (IntAct/BioGRID) [PMID 26186194, 28514442, 33961781]; TLCD5 (BioGRID) [PMID 33961781]; TMEM17 (IntAct/BioGRID) [PMID 26638075]; TMEM231 (IntAct/BioGRID) [PMID 26186194, 28514442, 33961781]; TMEM30B (IntAct/BioGRID) [PMID 28514442, 33961781]; TMEM52B (IntAct/BioGRID) [PMID 28514442, 33961781]; TMEM74 (BioGRID) [PMID 33961781]; TNFRSF10A (IntAct/BioGRID) [PMID 28514442, 33961781]; TNFRSF10B (IntAct/BioGRID) [PMID 26186194, 28514442, 33961781]; TNFSF13B (IntAct/BioGRID) [PMID 26186194, 28514442, 33961781]; TSPAN15 (BioGRID) [PMID 33961781]; ZACN (IntAct/BioGRID) [PMID 26186194, 28514442, 33961781].